enoyl-CoA hydratase activity
Escherichia coli K-12, Gene Ontology annotations

Catalysis of the reaction: a 3-hydroxy-fatty acyl-CoA = a enoyl-CoA + H2O. This reaction usually occurs in the reverse direction, leading to the reduction of the double bound of enoyl-CoA in position 2 or 3. Specific reactions catalyzed include: a 4-saturated-(3S)-3-hydroxyacyl-CoA = a (3E)-enoyl-CoA + H2O and a (3S)-3-hydroxyacyl-CoA = a (2E)-enoyl-CoA + H2O.

Identifier: GO:0004300
Synonyms: 3-hydroxy-fatty acyl-CoA dehydratase; 3-hydroxyacyl-CoA dehydratase; short-chain enoyl-CoA hydratase activity
Parent terms: is a hydro-lyase activity
Child terms with annotated genes: 3-hydroxyacyl-CoA dehydratase activity (4)
Aspect: molecular function
Evidence codes: IBA biological aspect of ancestor; IDA direct assay; IEA electronic annotation; IMP mutant phenotype; NAS non-traceable author statement

Genes annotated directly (5):
- fadI (3-ketoacyl-CoA thiolase FadI): enables, IDA PMID:12270828
- fadB (multifunctional enoyl-CoA hydratase, 3-hydroxyacyl-CoA epimerase, Delta(3)-cis- Delta(2)-trans-enoyl-CoA isomerase, L-3-hydroxyacyl-CoA dehydrogenase): enables, IDA PMID:8454629; IMP PMID:8454629; IEA; IBA
- paaF (putative 2,3-dehydroadipyl-CoA hydratase): enables, IDA PMID:20660314; IEA
- fadJ (multifunctional 3-hydroxyacyl-CoA dehydrogenase/3-hydroxyacyl-CoA epimerase/enoyl-CoA hydratase FadJ): enables, IDA PMID:12270828; IEA; IBA
- paaZ (fused 3-oxo-5,6-dehydrosuberyl-CoA semialdehyde dehydrogenase and oxepin-CoA hydrolase): enables, IDA PMID:12949091

Complexes and other annotated entities (3):
- fadBA fatty acid oxidation complex, aerobic conditions: enables, IDA PMID:368024
- fadJI fatty acid oxidation complex, anaerobic conditions: enables, IDA PMID:12270828
- Enoyl CoA hydratase/isomerase complex: enables, NAS PMID:22961985

Further genes annotated to more specific terms (1):
- caiD (crotonobetainyl-CoA hydratase)
